Organism: Sus scrofa
Source: Gene Ontology annotations
Aspect: biological process
Evidence codes: IEA electronic annotation

Genes annotated directly (1):
- RIPK3 (receptor interacting serine/threonine kinase 3): involved in, IEA

Further genes annotated to more specific terms (1):
TSC22D3

GO term: regulation of activation-induced cell death of T cells
Any process that modulates the occurrence or rate of activation-induced cell death of T cells.
Identifier: GO:0070235
Synonyms: regulation of activation-induced cell death of T lymphocytes; regulation of activation-induced cell death of T-cells; regulation of activation-induced cell death of T-lymphocytes
Parent terms: is a regulation of immune system process; is a regulation of T cell apoptotic process
Regulates: regulates activation-induced cell death of T cells
Child terms with annotated genes: negative regulation of activation-induced cell death of T cells (1)
